Organism: Homo sapiens
Source: Harmonizome dataset PFOCR Pathway Figure Associations 2024
Set type: pathway
Association: protein-pathway associations extracted from figures in published literature
Measurement: association by literature curation

Genes (7):
ALG11, ALG13, ALG9, DPM2, DPM3, GANAB, MOGS

Set: PMC11121235__F8
N-glycan metabolic pathway (Pathway Figure Optical Character Recognition, )
Study: PMC11121235
Link: https://pfocr.wikipathways.org/figures/PMC11121235__F8.html
